Organism: Homo sapiens
Source: Probes & Drugs

Targets (7):
- KCNH2 (potassium voltage-gated channel subfamily H member 2): biochemical pActivity 7.85
- GSK3B (glycogen synthase kinase 3 beta): biochemical pActivity 7.19
- CYP3A4 (cytochrome P450 family 3 subfamily A member 4): biochemical pActivity 5.11
- MAPK3 (mitogen-activated protein kinase 3): biochemical pActivity 8.56
- MAPK1 (mitogen-activated protein kinase 1): biochemical pActivity 8.23
- CDK2 (cyclin dependent kinase 2): biochemical pActivity 7.0
- CYP2C9 (cytochrome P450 family 2 subfamily C member 9): biochemical pActivity 6.1

Compound: SHR2415
